GDP binding
Candidozyma auris, Gene Ontology annotations

Binding to GDP, guanosine 5'-diphosphate.

Identifier: GO:0019003
Parent terms: is a guanyl ribonucleotide binding; is a anion binding
Aspect: molecular function
Evidence codes: IEA electronic annotation

Genes annotated directly: enables, IEA (4):
- RHO1 (Rho family GTPase RHO1)
- B9J08_002088
- RAS1 (Ras family GTPase RAS1)
- B9J08_002299
